GO term: malate dehydrogenase activity
Species: Nakaseomyces glabratus CBS 138
Database: Gene Ontology annotations
Description: Catalysis of the reversible conversion of pyruvate or oxaloacetate to malate.
Identifier: GO:0016615
Parent terms: is a oxidoreductase activity, acting on CH-OH group of donors
Child terms with annotated genes: malic enzyme activity (1)
Aspect: molecular function
Evidence codes: IEA electronic annotation

Genes annotated directly (3):
- CAGL0E01705g: enables, IEA
- CAGL0L06798g: enables, IEA
- MDH1 (malate dehydrogenase MDH1): enables, IEA

Further genes annotated to more specific terms (1):
CAGL0L02035g
